GO term: adenine nucleotide transport
Species: Danio rerio
Database: Gene Ontology annotations
Description: The directed movement of adenine nucleotides, ATP, ADP, and/or AMP, into, out of or within a cell, or between cells, by means of some agent such as a transporter or pore.
Identifier: GO:0051503
Parent terms: is a purine nucleotide transport
Child terms with annotated genes: ADP transport (8); ATP transport (14); NAD transport (3); AMP transport (3); cyclic-GMP-AMP transmembrane import across plasma membrane (4)
Aspect: biological process
Evidence codes: ISS sequence or structural similarity

Genes annotated directly (1):
- slc25a24 (solute carrier family 25 member 24): involved in, ISS

Further genes annotated to more specific terms (18):
- calhm1b (calcium homeostasis modulator 1b)
- calhm2.2 (calcium homeostasis modulator family member 2, tandem duplicate 2)
- calhm3 (calcium homeostasis modulator 3)
- calhm5.1 (calcium homeostasis modulator family member 5, tandem duplicate 1)
- lrrc8ab (leucine rich repeat containing 8 VRAC subunit Ab)
- lrrc8c (leucine rich repeat containing 8 VRAC subunit C)
- shoc2 (SHOC2 leucine rich repeat scaffold protein)
- si:dkey-251i10.1 (si:dkey-251i10.1)
- si:dkeyp-122a9.2 (si:dkeyp-122a9.2)
- si:zfos-323e3.4 (si:zfos-323e3.4)
- slc17a9a (solute carrier family 17 member 9a)
- slc25a17 (solute carrier family 25 member 17)
- slc25a17l (solute carrier family 25 member 17-like)
- slc25a23b (solute carrier family 25 member 23b)
- slc25a25a (solute carrier family 25 member 25a)
- slc25a25b (solute carrier family 25 member 25b)
- slc25a42 (solute carrier family 25 member 42)
- slc25a51b (solute carrier family 25 member 51b)
